Organism: Homo sapiens
Source: Harmonizome dataset Pathway Commons Protein-Protein Interactions
Set type: interacting protein
Association: protein-protein associations from low-throughput or high-throughput protein-protein interaction data
Measurement: association by data aggregation

Genes (13):
ELAVL1 HTT NAPA NRF1 NSF SNAP25 STX12 STX1A STX6 TAF1B UBC VAMP2 VAMP3

Gene list: NAPB
N-ethylmaleimide-sensitive factor attachment protein, beta.  (NCBI Entrez Gene Database, 63908)
Link: http://www.ncbi.nlm.nih.gov/gene/63908
